# tRNA splicing, via endonucleolytic cleavage and ligation

Organism: Caenorhabditis elegans
Source: Gene Ontology annotations
Aspect: biological process
Evidence codes: IBA biological aspect of ancestor; IEA electronic annotation

Splicing of tRNA substrates via recognition of the folded RNA structure that brings the 5' and 3' splice sites into proximity and cleavage of the RNA at both the 3' and 5' splice sites by an endonucleolytic mechanism, followed by ligation of the exons.

Genes annotated directly (6):
- rtcb-1 (RNA-splicing ligase RtcB homolog): involved in, IEA; IBA
- E02H1.5 (uncharacterized protein): involved in, IBA
- clpf-1 (Clp1 C-terminal domain-containing protein;Protein clpf-1): involved in, IBA
- arch-1 (Protein archease-like): involved in, IBA
- tsen-2 (tRNA-intron lyase): involved in, IEA
- tsen-34 (tRNA-intron lyase;tRNA_int_endo domain-containing protein): involved in, IEA

Further genes annotated to more specific terms (1):
tsen-54

Identifier: GO:0006388
Parent terms: is a RNA splicing, via endonucleolytic cleavage and ligation; is a tRNA processing
Child terms with annotated genes: tRNA-type intron splice site recognition and cleavage (2)
